Compound: COMPOUND 38 [PMID: 24915291]
Species: Homo sapiens
Database: DGIdb

Targets (8):
- BLK (BLK proto-oncogene, Src family tyrosine kinase): inhibitor; GuideToPharmacology
- ERBB4 (erb-b2 receptor tyrosine kinase 4): inhibitor; GuideToPharmacology
- TXK (TXK tyrosine kinase): inhibitor; GuideToPharmacology
- EGFR (epidermal growth factor receptor): inhibitor; GuideToPharmacology
- BMX (BMX non-receptor tyrosine kinase): inhibitor; GuideToPharmacology
- TEC (tec protein tyrosine kinase): inhibitor; GuideToPharmacology
- ERBB2 (erb-b2 receptor tyrosine kinase 2): inhibitor; GuideToPharmacology
- BTK (Bruton tyrosine kinase): inhibitor; GuideToPharmacology
